Organism: Macaca mulatta
Source: Gene Ontology annotations
Aspect: molecular function
Evidence codes: IBA biological aspect of ancestor; IEA electronic annotation

Genes annotated directly (3):
- IL20RA (interleukin 20 receptor subunit alpha): enables, IBA; IEA
- IL20RB (interleukin 20 receptor subunit beta): enables, IBA; IEA
- IL22RA1 (interleukin 22 receptor subunit alpha 1): enables, IEA

GO term: interleukin-20 binding
Binding to interleukin-20.
Identifier: GO:0042015
Synonyms: IL-20 binding
Parent terms: is a cytokine binding
